Organism: Homo sapiens
Source: miEAA, miRTarBase mature

microRNAs (2):
- hsa-miR-19b-3p
- hsa-miR-205-5p

microRNA set: NDUFB2
